Cell type: Regulatory T(Treg) cell, Liver, Liver Cancer
Species: Mus musculus
Database: CellMarker 2.0
Cell Ontology: CL:0000815
Papers: Revolutionizing immunology with single-cell RNA sequencing. Cellular & molecular immunology 2019 (PMID 30796351)
Tissue: Liver
Condition: Liver Cancer

Marker genes (2):
- Ccr8 (C-C motif chemokine receptor 8): review (PMID 30796351)
- Layn (layilin): review (PMID 30796351)
